GO term: threonine-type endopeptidase activity
Species: Danio rerio
Database: Gene Ontology annotations
Description: Catalysis of the hydrolysis of internal peptide bonds in a polypeptide chain by a mechanism in which the hydroxyl group of a threonine residue at the active center acts as a nucleophile.
Identifier: GO:0004298
Synonyms: threonine endopeptidase activity
Parent terms: is a endopeptidase activity; is a threonine-type peptidase activity
Aspect: molecular function
Evidence codes: IEA electronic annotation

Genes annotated directly: enables, IEA (5):
psmb10 psmb13a psmb7 psmb9a tasp1
